Organism: Candida albicans SC5314
Source: Gene Ontology annotations
Aspect: biological process
Evidence codes: IBA biological aspect of ancestor; ISS sequence or structural similarity

Genes annotated directly (1):
- ADE2 (phosphoribosylaminoimidazole carboxylase): acts upstream of or within, ISS PMID:9200816

Genes annotated directly: involved in, IBA (7):
- ADE4 (amidophosphoribosyltransferase)
- ADE5,7 (bifunctional aminoimidazole ribotide synthase/glycinamide ribotide synthase)
- ADE6 (phosphoribosylformylglycinamidine synthase)
- CAALFM_C401820CA (ribose phosphate diphosphokinase subunit)
- CAALFM_C500260WA (ribose phosphate diphosphokinase subunit)
- PRS1 (ribose phosphate diphosphokinase subunit)
- PRS5 (ribose phosphate diphosphokinase subunit)

Further genes annotated to more specific terms (45):
ADE1, ADE12, ADE13, ADE17, ADE8, ADK1, APT1, ATP1, ATP14, ATP16, ATP17, ATP18, ATP19, ATP2, ATP20, ATP3, ATP4, ATP5, ATP6, ATP7, ATP8, ATP9, BNA31, BNA4, CAALFM_C107840WA,
CAALFM_C108490WA, CAALFM_C113270WA, CAALFM_C201530CA, CAALFM_C203210WA, CAALFM_C203360WA, CAALFM_C306110CA, CAALFM_C500800CA, CAALFM_C603130WA, CAALFM_CR00350WA, CAALFM_CR05440WA, CYR1, FMP28, GUA1, HPT1, IMH3, NPT1, PNP1, QCR10, STF2, YNK1

GO term: purine nucleotide biosynthetic process
The chemical reactions and pathways resulting in the formation of a purine nucleotide, a compound consisting of nucleoside (a purine base linked to a deoxyribose or ribose sugar) esterified with a phosphate group at either the 3' or 5'-hydroxyl group of the sugar.
Identifier: GO:0006164
Synonyms: purine nucleotide anabolism; purine nucleotide biosynthesis; purine nucleotide formation; purine nucleotide synthesis
Parent terms: is a purine nucleotide metabolic process; is a nucleotide biosynthetic process; is a purine-containing compound biosynthetic process
Child terms with annotated genes: NADP+ biosynthetic process (1); purine ribonucleotide biosynthetic process (36); NAD+ biosynthetic process (12); purine nucleotide salvage (7)
